Organism: Homo sapiens
Source: Gene Ontology annotations
Aspect: biological process
Evidence codes: IBA biological aspect of ancestor; IDA direct assay; IEA electronic annotation; IGI genetic interaction; IMP mutant phenotype; ISS sequence or structural similarity

Genes annotated directly (29):
- ABRAXAS1 (abraxas 1, BRCA1 A complex subunit): involved in, IMP PMID:17525340; IMP PMID:17643121; IMP PMID:19261748
- ATM (ATM serine/threonine kinase): involved in, IMP PMID:15149599
- BABAM1 (BRISC and BRCA1 A complex member 1): involved in, IMP PMID:19261746; IMP PMID:19261748; IMP PMID:19261749; IBA
- BABAM2 (BRISC and BRCA1 A complex member 2): involved in, IMP PMID:19261748
- BLM (BLM RecQ like helicase): involved in, IDA PMID:11309417
- BRCA1 (BRCA1 DNA repair associated): involved in, IMP PMID:17525340; IMP PMID:17643121; IMP PMID:19261748
- BRCC3 (BRCA1/BRCA2-containing complex subunit 3): involved in, IMP PMID:17525341; IMP PMID:19261746; IMP PMID:19261748
- BRSK1 (BR serine/threonine kinase 1): involved in, IDA PMID:15150265
- CDC14B (cell division cycle 14B): involved in, IDA PMID:18662541
- CDK5RAP3 (CDK5 regulatory subunit associated protein 3): involved in, IMP PMID:15790566
- CDKN1A (cyclin dependent kinase inhibitor 1A): involved in, IMP PMID:23213251
- CHEK1 (checkpoint kinase 1): involved in, IMP PMID:20932473; IBA
- CLSPN (claspin): involved in, IDA PMID:18662541; IBA
- DONSON (DNA replication fork stabilization factor DONSON): involved in, IMP PMID:28191891
- DTL (denticleless E3 ubiquitin protein ligase adapter): involved in, IMP PMID:17085480; IBA
- FOXN3 (forkhead box N3): involved in, IGI with UniProtKB:P38111 PMID:9154802
- FZR1 (fizzy and cell division cycle 20 related 1): involved in, IDA PMID:18662541
- MBTPS1 (membrane bound transcription factor peptidase, site 1): involved in, IEA
- MRNIP (MRN complex interacting protein): involved in, IMP PMID:27568553; IBA
- NBN (nibrin): involved in, IDA PMID:11438675; IEA; IBA
- NOP53 (NOP53 ribosome biogenesis factor): involved in, IMP PMID:21741933
- PLK1 (polo like kinase 1): involved in, IDA PMID:18662541
- RINT1 (RAD50 interactor 1): involved in, IMP PMID:11096100
- TAOK1 (TAO kinase 1): involved in, IMP PMID:17396146; IEA
- TAOK2 (TAO kinase 2): involved in, IMP PMID:17396146; IEA
- TAOK3 (TAO kinase 3): involved in, IMP PMID:17396146; IEA
- TICRR (TOPBP1 interacting checkpoint and replication regulator): involved in, ISS; IBA
- TRIM39 (tripartite motif containing 39): involved in, IMP PMID:23213251
- UIMC1 (ubiquitin interaction motif containing 1): involved in, IMP PMID:17525340; IMP PMID:17525341; IMP PMID:17525342; IMP PMID:17643121; 1 more

Genes annotated directly: involved in, IBA (4):
CDK1 IER3 MRE11 TOPBP1

GO term: mitotic G2 DNA damage checkpoint signaling
A mitotic cell cycle checkpoint that detects and negatively regulates progression through the G2/M transition of the cell cycle in response to DNA damage.
Identifier: GO:0007095
Synonyms: G2/M transition DNA damage checkpoint; mitotic cell cycle G2/M transition DNA damage checkpoint; mitotic G2 DNA damage checkpoint; signal transduction involved in G2 DNA damage checkpoint; signal transduction involved in G2/M transition DNA damage checkpoint; signal transduction involved in mitotic G2 DNA damage checkpoint
Parent terms: is a mitotic DNA damage checkpoint signaling; is a mitotic G2/M transition checkpoint
